# PD230533

Organism: Homo sapiens
Source: Probes & Drugs

Targets (5):
- POLB (DNA polymerase beta): biochemical pActivity 6.25
- LMNA (lamin A/C): biochemical pActivity 5.0
- MAPT (microtubule associated protein tau): biochemical pActivity 5.6
- FTL (ferritin light chain): biochemical pActivity 4.5
- TP53 (tumor protein p53): biochemical pActivity 4.7
